# positive regulation of calcium-mediated signaling

Organism: Rattus norvegicus
Source: Gene Ontology annotations
Aspect: biological process
Evidence codes: IBA biological aspect of ancestor; IDA direct assay; IEA electronic annotation; IMP mutant phenotype; ISO sequence orthology; ISS sequence or structural similarity

Any process that activates or increases the frequency, rate or extent of calcium-mediated signaling.

Genes annotated directly (7):
- Clec7a (C-type lectin domain containing 7A): acts upstream of, ISO
- Exoc4 (exocyst complex component 4): involved in, IMP PMID:10973998
- Hap1 (huntingtin-associated protein 1): involved in, IDA PMID:12873381; ISO
- Kdr (kinase insert domain receptor): involved in, IMP PMID:18221855
- Lhcgr (luteinizing hormone/choriogonadotropin receptor): involved in, IDA PMID:8187959
- Ncs1 (neuronal calcium sensor 1): involved in, IMP PMID:12034721
- Prnp (prion protein): involved in, IBA; IEA; ISO

Genes annotated directly: acts upstream of or within, ISO (17):
Ada, Adora3, Ca8, Cd24, Cd3e, Cd4, Cd8a, Fcer1a, Htr2c, Itgal, L1cam, Ncam1, Negr1, Plcg2, Syk, Trat1, Zap70

Genes annotated directly: involved in, IEA; ISO (5):
- App (amyloid beta precursor protein)
- Edn1 (endothelin 1)
- Grm5 (glutamate metabotropic receptor 5)
- Iapp (islet amyloid polypeptide)
- Trem2 (triggering receptor expressed on myeloid cells 2)

Genes annotated directly: involved in, ISO (12):
Calcr, Ccl4, Cdh13, Edn2, Gpr62, Hint1, Htt, Nmur1, P2rx4, Ptprc, Ptprj, Ramp3

Genes annotated directly: involved in, ISS; ISO (4):
- Ccl3 (C-C motif chemokine ligand 3)
- Neurod2 (neuronal differentiation 2)
- Pdgfra (platelet derived growth factor receptor alpha)
- Pdgfrb (platelet derived growth factor receptor beta)

Further genes annotated to more specific terms (19):
Cib1, Erbb3, Ptbp1, Camta1, Mir19a, Lmcd1, Sppl3, Akap5, Sco1, Igf1, Chp2, Slc9a1, Akap6, Pcp4, Nrg1, Cherp, C16h10orf71, Tnf, Slc12a1

Identifier: GO:0050850
Synonyms: positive regulation of calcium-mediated signalling; up regulation of calcium-mediated signaling; up-regulation of calcium-mediated signaling; upregulation of calcium-mediated signaling
Parent terms: is a regulation of calcium-mediated signaling; is a positive regulation of intracellular signal transduction
Regulates: positively regulates calcium-mediated signaling
Child terms with annotated genes: positive regulation of calcineurin-mediated signaling (18); positive regulation of CAMKK-AMPK signaling cascade (4)
